GOBP_ENDOCYTOSIS
Homo sapiens, MSigDB 2026.2.Hs, GO biological process

endocytosis

Exact source: GO:0006897

Members (636):
VLDLR, FMR1, HAVCR1, PIP5K1C, CLTC, HOOK2, LEP, MIR181B1, CD302, TOM1, AMPH, GRIA1, ELMO1, VTN, CEACAM4, DIAPH1, ITSN1, NEU3, MYO1B, C4B, DTNBP1, NRG1, IFNG, ADRB2, RALA,
TGFB1, FCHO2, TSC2, RAMP3, SNX5, TNK2, TYROBP, AP1B1, RUBCN, REPS1, PARK7, IL4, LRP1, GAS6, MBL2, INPP5F, APPL2, STAT3, EPS15L1, SYT4, ARRB2, OPHN1, RAB4A, ATP9B, NEURL1B,
ARC, ITGAM, PIP5K1A, LIMK1, HFE, SNX12, MYO1H, TFRC, RUFY1, ITGAV, CAV1, PROM2, RHOJ, RAB34, RACK1, ZFYVE16, MLC1, CD177, PLSCR1, H1-1, LYVE1, CYBA, MIR17, NECAB2, APOA5,
SH3GL2, RARA, ABCA7, FNBP1L, USP6, MYD88, DRD3, DNM1, ENTHD1, SOD1, AP3M2, SPHK1, SFTPD, ITGB3, CD300LF, SFRP4, EEF2K, CEACAM1, SNX3, MIR205, GSN, CLEC9A, PRKACA, NCKAP1L, MTMR2,
HCK, ARFGAP1, STAB1, VPS28, NR1H3, CCR7, SCAMP1, NECAP1, TBC1D2B, GAS7, CLTCL1, NLGN1, ABCA2, IQSEC3, SDCBP, TF, C9orf72, LBP, TAMALIN, ARHGAP27, STON2, CAV3, VPS33B, DRD4, MRC1,
RAB31, ANXA11, SIGLEC1, LETMD1, BTBD8, RIN3, CXCR2, SH3GL3, MX2, GPC3, LRSAM1, CTTN, MYO1E, MYO5B, ARHGAP12, SERPINE1, IL10RA, MIR183, ITGAX, AP1S1, RAC1, ANKRD13A, BICD1, ARAP1, CD22,
SNAP91, SCAMP5, MYO15A, MIR185, AP2B1, MESD, ANKRD13B, FCMR, SGIP1, PTPRJ, STAB2, CALR, STAP1, ITSN2, SLC9B2, MEGF10, GZMK, AP3B2, MAPK1, CXCL16, MYO5C, AP3D1, ADORA2A, APP, NECAP2,
RHOU, FCN1, NOC4L, LEPR, VEGFA, SORT1, LTAP1, ANKFY1, ABL1, GRB2, CFB, TMEM175, GSG1L, CTBP1, PCSK9, SUSD4, DPYSL2, FLOT1, ITGB1, CARMIL1, LILRB1, DMBT1, EPN2, CALCA, CALM3,
PLD2, GAK, ARHGEF37, FCGR2A, SLC2A4, XKR4, MIR20A, SGSM3, RAB27B, MARCO, AP1G1, LRP12, DGKD, CD5L, GRK4, SYT11, PACSIN2, ASGR1, ABCA13, CTSL, BLTP1, AP4B1, SCARA5, APOA2, FGR,
SYT17, COLEC12, IL2RB, REPS2, RAB5A, PIKFYVE, RAB1A, RUFY2, LRRK2, LGALS3, RAB5C, RAB11FIP2, ATP6V1H, MYO7B, FPR2, VAV1, SNCA, MAGI2, RAB39A, LDLR, PDLIM7, MYCBPAP, RALB, EQTN, PECAM1,
RAP1A, RABEPK, ARL8B, CD36, ENTREP1, VAMP7, SYNJ1, CALCRL, PYCARD, RIT2, SCARF1, MASP1, ADIPOQ, ARF1, LRP1B, COLEC10, TGM2, PRKCE, HMMR, CDK5, CREG1, FCHSD2, RAB22A, NOS2, DNM2,
LMBRD1, MYO18A, AMN, HGS, DENND1C, XKR6, SNX1, THBS1, TUB, C4A, PRTN3, FCN2, SIRPA, AHSG, PRKCD, SYNJ2, CD81, ELANE, SRC, ABL2, BTK, OCIAD2, DOCK1, CALM1, DNM3,
EHD3, CLU, MAPKAPK2, NR1H2, SYK, CCL19, TYRO3, DOCK2, RAB9A, ARHGAP25, APOA1, CLIP3, CORO1C, PLA2G5, SPACA3, APOC2, NCKIPSD, TFR2, PIK3C2A, GRK2, P2RY6, NLGN3, FCGR2C, AP2M1, DPP4,
TREM2, HSPA8, SNCB, NCF4, ROCK1, CSK, PLA2G6, C4BPA, C4BPB, SDC1, RAB4B, RAB9B, CLTB, SCRIB, CBLL1, FCER1G, DLL1, SLC17A7, SORL1, MAPK3, PAK1, DBNL, AP3M1, EPN3, SNX17,
MYO1G, CLEC4M, HIP1, ADORA1, RAMP2, SNX18, PTPRC, DENND1B, DKK1, ACTG1, ICAM4, LILRB4, DNASE2, APLN, MERTK, MRC2, RAB14, TAFA4, ANKRD13D, MASP2, PIP4P2, RAB15, MYO5A, CALM2, RALBP1,
CXCR1, RAB21, LY75, PTK2, TULP1, SIRPB1, APELA, PPP3R1, FOLR1, GRK3, SYT7, RAB20, LRP3, MYO6, DENND1A, WASF1, BIN3, CRP, MFGE8, F2RL1, CLEC7A, HIP1R, B2M, MSR1, DRD2,
NEDD4L, TLR2, XKR7, WASL, APOC3, SH3GLB1, PPP3CC, SNX33, PIK3CB, CLCN2, DLG4, CDH13, CORO1A, IL2RG, HMGB1, CD300A, MIR199A1, CAV2, CD44, RHOV, DNAJC13, SIRPG, KCNN4, AIF1, PIK3C3,
LRP2, NCF2, TOR1A, LDLRAP1, DNER, EHD2, GPR107, CFP, ADGRB1, CALY, GREM1, FCHO1, CD47, STX1B, STX1A, SH3BP1, CLTA, PRKN, IGHE, STEAP2, HSPG2, GTF2H2, GATA2, LRP8, RNASEK,
RSPO1, AGER, MKLN1, SYT1, CBL, PI4KB, ATXN2, ACKR3, ADM, DYSF, EGF, MYO7A, MYO1F, CXCL8, SAG, ITGA2, RHOQ, AP2A2, ITGB2, FYN, ITGA4, CD9, APOC1, SRPX, YES1,
RAB5B, VAV2, MIR27B, MYH9, DNAJC6, DGKQ, AP3S2, NCDN, MX1, AP2A1, EPHA3, SMPD1, MYO1A, GHR, PICK1, AAK1, LYN, TPCN2, PLA2R1, PPT1, LMAN2, TM9SF4, CAPN2, PACSIN1, FCN3,
IL15RA, PPP3CB, CAMK1D, PICALM, VIPAS39, ATP9A, COLEC11, MCTP1, RNF216, LRPAP1, CCDC32, ACTB, STON1, ATAD1, VAMP2, OCIAD1, GULP1, PLD4, SLC11A1, CD93, ANXA1, APOE, SCARB2, CRYBA1, ACE2,
CCL21, WNT3A, ARPC3, TSG101, TICAM2, NUMB, SCARB1, PTPN1, RAMP1, SELE, AZU1, UNC119, ZFYVE9, ANGPT1, ARF6, PLPP4, WDR54, FCGR2B, JMJD6, HPCA, NEURL3, MDM2, AHI1, PRKD1, SH3GLB2,
SMAP1, LPAR1, EPS15, APPL1, DAB2, FNBP1, PLXNB2, EEA1, RAB7B, ARR3, HAMP, VAC14, MYO19, C3, BIN1, AP3S1, LMBR1L, USH1G, IQSEC1, MICALL1, MST1R, CD14, NEDD4, IL15, SFTPA1,
SH3GL1, XKR8, MYO1C, EPN1, BMP2K, SNCG, TMEM108, VAV3, CCDC158, CDC42, CUBN, BIN2, FCER2, ITCH, RINL, EFNB2, MYLK, FCGR1A, RAB27A, SCYL2, MYO1D, EHD1, ALOX15, TBC1D5, RABEP1,
RAB7A, BECN1, AP2S1, SNX9, TLR4, CYTH2, INSR, PLLP, SYP, LDLRAD3, PLCG2, AXL, C2, INPPL1, CD151, APLNR, CCL2, RABEP2, ANXA2, USP46, LYAR, CD63, MAPKAPK3, MIB1, ANO6,
UBQLN2, TIMD4, ANXA3, IQSEC2, PACSIN3, FCGR1BP, CLN3, EHD4, ARRB1, NTF3, CANX
